# familial chronic myelocytic leukemia-like syndrome

Organism: Mus musculus
Source: Alliance of Genome Resources disease annotations
Evidence codes: TAS traceable author statement

A chronic myeloid leukemia characterized by chronic myelocytic leukemia in early infancy and absence of the BCR/ABL fusion gene (Philadelphia chromosome).

Associated genes (1):
- Irf8 (interferon regulatory factor 8): implicated, TAS (Irf8<tm1Hor>) PMID:8861914

Identifier: DOID:0060761
Synonyms: Cml-Like Syndrome, Familial
Parent terms: is a chronic myeloid leukemia; is a Hereditary Neoplastic Syndromes
